Set: HCC1419
Species: Homo sapiens
Database: Harmonizome dataset CCLE Cell Line Gene CNV Profiles
Description: disease: primary ductal carcinoma (Cell Line Ontology, CLO_0003636)
Set type: cell line
Association: gene-cell line associations by copy number variation of gene across cell lines
Measurement: copy number variation by microarray

High copy number (926):
RMDN1, RBM12B, CNBD1, ATP6V0D2, WWP1, ZNF512B, TCEA2, MAP2K6, UCKL1-AS1, SP2, PNPO, PDP1, CIBAR1-DT, IMPA1, SEPTIN14P20, LKAAEAR1, ZGPAT, SNX16, MIR152, SAMD10, CDK5RAP3, TP53INP1, SOX18, NDUFAF6, SLC10A5,
PCMTD2, RGS19, ZFAND1, CIBAR1, TMEM67, CA2, CA3, CCNE2, CDH17, PRR15L, SLC7A13, CA13, NPBWR2, WIF1, PSKH2, C20orf204, CA1, RBM12B-AS1, PRPF6, MYT1, COPZ2, MIR378D2, CHMP4C, MIR3150B, MIR3150A,
MIR661, SPATC1, GRINA, PARP10, PLEC, SLC2A4RG, LIME1, ZNF34, ZBTB46, ZNF251, PPP1R16A, SLC33A2, LRRC14, ARHGAP39, C8orf82, RECQL4, LRRC24, GPT, KCNJ2-AS1, KCNJ2, TONSL, FOXH1, ZFTRAF1, KIFC2, ARFRP1,
TNFRSF6B, STMN3, RTEL1-TNFRSF6B, RTEL1, OPRL1, MIR599, MIR875, MIR4471, RNF19A, COX6C, RGS22, MIR941-1, MIR941-4, MIR941-3, MIR941-2, MIR1914, UCKL1, MIR647, FBXO43, POLR2K, DNAJC5, ABHD16B, TPD52L2, ZNF517, RPL8,
COMMD5, ZNF7, ZNF250, ZNF16, C8orf33, TMED10P1, ZNF252P-AS1, ZNF252P, TTC19, ZSWIM7, ADORA2B, NCOR1, LOC100288748, ESRP1, TRIQK, INTS8, NXPH3, NGFR, SLC35B1, SPOP, GEM, OPLAH, SHARPIN, MAF1, GPAA1,
WDR97, CYC1, EXOSC4, CTHRC1, SLC25A32, DCAF13, FZD6, FSBP, RAD54B, UNC79, LINC01260, FABP9, FABP4, FABP12, PMP2, MIR548AO, SLCO4A1, SLCO4A1-AS1, SNX11, CBX1, NFE2L1, KCNJ16, ANKRD46, PHB1, SPAG1,
FLJ40194, PHOSPHO1, GNGT2, ABI3, MIR548D1, MIR548AA1, CHD6, PABPC1, SLEAR, NACA4P, YWHAZ, ANKS1B, ZFAS1, SNORD12, SNORD12B, SNORD12C, DDX27, ZNFX1, STAU1, LINC02906, REXO1L1P, KAT7, FLJ45513, TAC4, FAM117A,
RUNX1T1, BAALC-AS1, MIR3151, FLJ46284, PTGIS, VPS13B, HGH1, MROH1, BAALC-AS2, ATP6V1C1, MIR5680, CSE1L, MTBP, KLF10, CRMA, MIR1-1, MIR1-1HG, MIR133A2, MIR1203, COX8A, NAA40, DCAF4L2, SNX31, ZNF652, GIP,
SNF8, IGF2BP1, B4GALNT2, FABP5, PAG1, ZNF706, B4GALT5, CFAP418-AS1, DCSTAMP, RTF2, FAM209B, FAM209A, GCNT7, AURKA, CASS4, CSTF1, MC3R, EDN3, MIR4758, CABLES2, RPS21, LRP12, DPY19L4, BAALC, KCNB1,
LOC400927, MMP16, ZNF704, CHRAC1, RBBP8NL, MIR548A3, AZIN1, AGO2, CBLN4, LY6E, LY6S-AS1, RRM2B, PTP4A3, MROH5, GPR20, LINC01300, TMEM64, MRPL13, DENND3, OTUD6B, LINC00534, DLX4, DLX3, LOC284080, NELFCD,
SLMO2-ATP5E, PRELID3B, TUBB1, ATP5F1E, CTSZ, RIPK2, OSGIN2, OSBPL2, CALCOCO2, ATP5MC1, UBE2Z, XYLT2, MRPL27, EME1, LRRC59, TMEM92, PPP1R9B, H1-9P, COL1A1, SGCA, JRK, LYPD2, THEM6, SLURP1, ARC,
CYP11B1, GML, LY6K, PSCA, LOC100288181, CYP11B2, ADGRB1, LY6E-DT, LINC00494, ADNP, DPM1, KCNG1, MOCS3, ABRA, PREX1, UTP23, SPO11, MTRNR2L3, MIMS2, ZNF831, ADRM1, LAMA5, DPYS, SPINDOC, ZFTA,
MIR5194, CYRIB, ASAP1, ASAP1-IT1, ASAP1-IT2, KCNK9, GRHL2, TRAPPC9, LINC00051, MIR4472-1, TSNARE1, ZNF213, ZNF205-AS1, ZNF205, ZSCAN10, MIR645, RIPOR3, ODF1, GNAS, GATA5, UBR5, RIMS2, ZNF217, SLC45A4, BCAS4,
TSHZ2, PARD6B, ITGA3, NECAB1, SLC26A7, MIR4661, NBN, DECR1, CALB1, MIR10A, HOXB2, HOXB3, HOXB1, HOXB5, HOXB4, MIR3185, PRAC1, PRAC2, HOXB13, TTLL6, MIR196A1, PDK2, SAMD14, RAD21, MIR3610,
AARD, RAD21-AS1, ZFPM2, E2F5, ARFGEF2, RBIS, RBM38, RAE1, EIF3H, NFATC2, MIR3194, RTN3, MARK2, RCOR2, GREP1, PKMYT1, PAQR4, IL32, BICDL2, MMP25, LOC100128770, THOC6, HCFC1R1, TNFRSF12A, CLDN6,
CLDN9, STX16-NPEPL1, NPEPL1, STX16, MIR296, GNAS-AS1, MIR298, LINC01270, COL14A1, C8orf88, PIP4P2, ZFP64, SULF2, SLC22A10, ATP9A, SALL4, ABCA8, HOXB9, HOXB8, HOXB7, HOXB-AS3, HOXB6, ATG2A, OTUB1, SKAP1,
PTPN1, GSDMC, ATL3, SACK1A-AS1, ZHX2, SLC22A9, LINC00536, SCX, HSF1, BOP1, DGAT1, SCRT1, CATSPERQ, NCALD, SLC52A2, FBXL6, SLC39A4, VPS28, CPSF1, MIR1234, MIR939, ADCK5, TFAP2C, OXR1, SLC30A8,
LRRC69, DERL1, TBC1D31, MIR4663, SACK1A, C8orf76, TSPYL5, PLAAT5, PLAAT2, LGALS12, PLAAT4, MTDH, LINC00674, KPNA2, FAM91A1, SNORA38B, NOL11, ZNF572, LINC00964, SQLE, PTPRT, KLHL38, ANXA13, ZHX1, ZHX1-C8orf76,
RNF139, TYW2, CRYBA1, CPQ, SNORA72, RPL30, RIDA, ERICH5, LOC653653, WFDC21P, SCARNA20, HEATR6, TBC1D3P1-DHX40P1, CA4, RNFT1, MIR4737, LAPTM4B, CCDC144CP, SNTB1, C17orf58, BPTF, MIR4732, MIR451A, MIR144, MIR451B,
DHRS13, FLOT2, PITPNC1, FER1L6-AS1, RAB34, TLCD1, SNORD4B, RPL23A, SNORD42A, SNORD4A, SNORD42B, MIR1237, RPS6KA4, TRMT112, PRDX5, CCDC88B, MYO18A, ERAL1, FAM222B, NTAQ1, ATAD2, MIR4523, NUFIP2, TMEM65, FER1L6,
SACK1G, SPECC1, KCNS2, FBXO32, PROCA1, POP1, TATDN1, MATN2, ALDH3A1, PIPOX, SEZ6, AKAP10, SLC47A2, ALDH3A2, PHF12, TRAF4, NEK8, GPR137, KCNK4, ESRRA, CATSPERZ, FERMT3, TRPT1, HLA-C, TAOK1,
SLC5A10, PRPSAP2, MIR4756, VIRMA, SDF2, SUPT6H, SMCR5, SREBF1, MIR33B, MTSS1, NDUFB9, SUMO1P1, FLRT1, OSR2, KRT17P5, STK3, ULK2, PEMT, SLC47A1, MIR4325, LTA, LTB, TNF, NCR3, LST1,
MIR4669, TRIB1, RNF112, HLA-B, FAM106A, NSMCE2, BMP7, PLCB3, BAD, PPP1R14B, FKBP2, SLC22A11, SLC22A12, NUDT22, VEGFB, DNAJC4, STIP1, WASHC5, MED9, RASD1, MICA, HCP5, SDC2, TVP23B, FBXW10,
FOXO3B, ZNF286B, PFDN4, DBH, CCDC144BP, SLC13A2, NIPAL2, SPAG5, RSKR, SPAG5-AS1, ALDOC, BLTP2, GID4, TOM1L2, DRG2, ATPAF2, MYO15A, LLGL1, ALKBH5, FLII, SHMT1, SMCR8, MIEF2, DRC3, USP32,
HAS2, HAS2-AS1, CDK12, EPN2-IT1, EPN2-AS1, PTK2, MAPK7, MIR1180, MFAP4, B9D1, COPS3, PLD6, FLCN, NT5M, SNORD117, MCCD1, ATP6V1G2, ATP6V1G2-DDX39B, DDX39B, SNORD84, NFKBIL1, DOK5, MPRIP, CYP24A1, TOP3A,
ZNF624, NRXN2, EVPLL, HCG26, MICB, RALYL, FCN1, MIR3689B, MIR3689E, MIR3689D1, MIR3689C, MIR3689A, MIR3689F, FCN2, MIR3689D2, TRIM16L, LGALS9C, TBC1D28, SARDH, FOXN1, PIGS, UNC119, RAI1, OR1L4, NEUROD2,
OR1B1, OR1L3, OR1Q1, PTGS1, OR1L1, BRD3OS, BRD3, RNU6ATAC, MRRF, OR1J1, OR1N1, OR1N2, OR1J2, OR1J4, OR1L8, MACROD1, LINC00977, USP32P2, SLC46A1, LOC401557, OLFM1, RABEPK, PPP6C, SCAI, TNFRSF13B,
MIR181A2, MIR181B2, PIGK, MIR181A2HG, GOLGA1, EPN2, OR1K1, OR5C1, PPP1R1B, OR1L6, CRB2, MIR601, LHX6, RBM18, WDR5, OLFML2A, FLJ25758, ADGRE4P, LHX2, LMX1B, TRPS1, NR5A1, ADGRD2, LOC100129034, PSMB7,
ZNF79, PBX3, COL5A1, MIR4478, NRON, MVB12B, ELP4, ZBTB43, ARPC5L, RPL35, HSPA5, SNORD90, PDCL, RC3H2, MIR600, MIR600HG, ZBTB26, ZBTB6, STRBP, GPR21, RABGAP1, TTLL11, WDR38, SAMD12, NEK6,
EXT1, GARNL3, SLC2A8, NR6A1, MORN5, CSMD3, MAPKAP1, ST6GALNAC5, RXRA, INSR, LYNX1, LY6D, MBD3L2, MBD3L5, MBD3L3, MBD3L4, ZNF557, NDUFA8, LOC100500773, GDF6, GAPVD1, PNMT, STARD3, TCAP, ANGPTL2,
OR4C46, DENND1A, PAEP, PPP1R26, PPP1R26-AS1, OBP2A, LCN1, PIERCE1, MRPS2, VAV2, OR4A5, TMEM250, KCNT1, LCN9, SOHLH1, GLT6D1, NACC2, LINC01502, KCNQ2, SNAPC4, PGAP3, IKZF3, CAMSAP1, RALGPS1, PMPCA,
ENTR1, DNLZ, CARD9, MIEN1, MIR4728, GRB7, UBAC1, C9orf163, NRARP, SEC16A, INPP5E, LHX3, ERBB2, EDF1, PHPT1, MAMDC4, MIR4776-1, MIR4776-2, MIR3621, LRRC26, RAB22A, LRRCC1, APCDD1L, APCDD1L-DT, LINC02907,
TLDC2, SAMHD1, RNF224, NDOR1, RNF208, CYSRT1, ANAPC2, TUBB4B, TPRN, SLC34A3, SSNA1, TMEM203, CIMIP2A, MIR602, LCN8, LCN12, FBXW5, C8G, MIR4479, TRAF2, MIR4292, AJM1, LOC100130451, IKZF2, KRT16P2,
EHMT1, VAPB, MTERF3, STPG3, STPG3-AS1, NELFB, PAXX, PTGDS, LCNL1, CLIC3, DPP7, MAN1B1, LCN15, SNHG7, LCN6, LOC100128593, SNORA17B, LCN10, DIPK1B, SNORA17A, TOR4A, MAFB, TUBBP5, ZMYND19, ARRDC1,
ARRDC1-AS1, GRIN1, NSMF, ENTPD8, NOXA1, PMEPA1, RABL6, MIR4532, CCDC183-AS1, CCDC183, TMEM141, ZBP1, PCK1, CTCFL, MROH8, EGFL7, MIR126, AGPAT2, MIR4674, CIMIP1, ABCA2, SAPCD2, UAP1L1, NPDC1, MAN1B1-DT,
FUT7, LINC02908, ENTPD2, LOC339568, RBL1, DSN1, PPP4R1L, DPH7, MRPL41, SACK1D, PPP1R16B, RAB5IF, TGIF2, SLA2, TGIF2-RAB5IF, MYL9, NDRG3, ACTR5, SLC32A1, MTCL2, SRC, LOC100287792, MIR646HG, DHX35, GPSM1,
DKFZP434A062, ARHGAP40, RPN2, GHRH, MANBAL, ADIG, LINC00489, VSTM2L, CDH26, LPIN3, EMILIN3, PLCG1, PNPLA7, LOC100506384, MIR4533, MIR548F2, NNAT, BLCAP, MIR4673, TTI1, QSOX2, CTNNBL1, FAM217B, PPP1R3D, PHACTR3,
SYCP2

Low copy number (690):
PATL1, VWCE, TCN1, ZFP91-CNTF, TMEM138, OR10Q1, GLYAT, MS4A15, OR9Q2, MS4A5, OR9I1, MS4A3, ZP1, MS4A14, OR5B17, LRRC10B, TMEM216, POMT2, OOSP2, SLC15A3, LPXN, OR10W1, ZFP91, ITGB4, OR6Q1,
MS4A13, OR5B21, MS4A8, MS4A7, OR4D11, OR5B2, OR5B3, OR4D10, CYB561A3, SAXO4, HEPH, CPSF7, PRPF19, MRPL16, CNTF, MIR3162, OR1S1, SDHAF2, DDB1, OR1S2, OR4D9, SYT7, OR5B12, TMEM109, MIR4488,
GLYATL1, GLYATL2, TKFC, TMEM132A, CD5, MS4A6E, OR10V1, LINC00301, GSTZ1, TPO, MS4A6A, OSBP, GALK1, MALAT1, OR4D6, OR9Q1, PML, MS4A1, MS4A2, CD6, PLAAT3, MPEG1, OR5AN1, FAM111B, DTX4,
FAM111A, VPS37C, LOC283194, OR5A2, OR5A1, OR10V2P, MS4A12, STX3, CBLIF, MS4A4A, ACP1, PGA5, AKT3, C1orf94, ARID1A, TMEM18, LINC01115, ALKAL2, UST, SH3YL1, PTDSS1, GRM5, OR4M2, PTGDR2, CCDC86,
MS4A10, FAM110C, MRPL45P2, MYL4, TBX21, MRPL10, SCRN2, LRRC46, KPNB1, TBKBP1, NPEPPS, SP6, GOSR2, WNT9B, RPRML, WNT3, MIR5089, CDC27, BEST1, FADS2, MIR1908, RAB3IL1, TMEM258, MIR611, FEN1,
FADS1, EFCAB13, ITGB3, FADS3, DAGLA, CNTNAP3B, ARFGAP1, MIR4326, COL20A1, MIR124-3, FLJ16779, CELA3A, CHRNA4, YTHDF1, NKAIN4, MIR3196, BIRC7, MYRF-AS1, MYRF, OSBPL7, ARHGAP27, RPLP0P2, LINC01056, LINC00029, SPATA32,
MAP3K14-AS1, MAP3K14, FMNL1, HIGD1B, C1QL1, HEXIM2, HEXIM1, LOC727924, BHLHE23, TXNRD1, EID3, GID8, SLC17A9, LINC02210, ARF2P, ADAM11, GJC1, EFTUD2, KIF18B, DNAAF19, GFAP, ACBD4, FAM74A3, SPATA31A3, ZNF658,
CFAP97D1, SOST, DUSP3, ETV4, DHX8, DIDO1, CD300LG, DCAKD, NMT1, KANSL1-AS1, LOC644172, PLEKHM1, STAC2, RPL19, CACNB1, ARL5C, MED1, MPP3, MEOX1, MIR2117, STH, ARL4D, TMEM101, NAGS, FAM215A,
MPP2, PPY, DBF4B, LRRC37A11P, FBXO47, PLXDC1, ITGA2B, PGA3, GPR179, MRPL45, MAPT-IT1, LSM12, PYY, HDAC5, G6PC3, PGA4, CCDC43, MEIOC, KCNIP4, ASB16, ASB16-AS1, ATXN7L3, HROB, TMUB2, SPMAP1,
MIR4727, SNORA21, CWC25, PIP4K2B, UBTF, LOC63930, INO80, LASP1NB, LOC100131347, FBXL20, MIR4726, MIR4734, PCGF2, MLLT6, PSMB3, CISD3, EPOP, SOCS7, ZPBP2, FZD2, RUNDC3A, FAM171A2, SLC25A39, GRN, SLC4A1,
RPL23, KRTAP17-1, KRTAP16-1, NBR1, TMEM106A, CCDC200, GPATCH8, SPATA31A6, GSDMB, KRT31, KRT38, LOC100505782, KRT34, EIF1, GAST, MIR211, KRTAP9-9, GREM1, SCG5, LOC283710, G6PC1, RPL27, AARSD1, VAT1, PTGES3L-AARSD1,
RND2, IFI35, PTGES3L, NBR2, KRT33A, KLF13, ARHGAP11A, KRT37, SPPL2C, ORMDL3, LINC00910, FAM74A1, NSMCE3, KRT35, KRT32, KRT17, KRT42P, KRT16, KRT36, HAP1, LOC100289656, WHAMMP2, KRTAP4-6, KRTAP4-9, KRTAP4-4,
KRTAP4-5, KRTAP4-2, KRTAP4-3, KRTAP4-1, KRT13, KRT19, KRT15, KRT10-AS1, KRT12, KRT39, KRT23, KRT20, KRT28, KRT10, KRTAP3-1, KRTAP3-2, KRTAP3-3, KRT40, KRTAP1-5, MTMR10, FAN1, KRTAP9-2, OR4S2, OR4C6, KRTAP9-4,
OR4P4, PLCD3, LINC00671, AOC4P, RUNDC1, LOC440434, DISP2, MAPT-AS1, IGFBP4, LRRC3C, KRT26, KRT25, KRT27, GJD3, GSDMA, SMARCE1, KRT222, CSF3, PSMD3, JUP, FKBP10, P3H4, ODAD4, KRT9, KRT14,
SRCIN1, PSME3, AOC3, RAMP2, BECN1, RAMP2-AS1, AOC2, WNK4, VPS25, COA3, CNTD1, PHGR1, PAK6, ANKRD63, CCDC9B, PAK6-AS1, PLCB2, KRTAP9-1, KRTAP4-12, KRTAP4-8, KRTAP4-7, KRTAP1-3, KLHL11, KLHL10, NT5C3B,
LASP1, DUSP14, C17orf78, WHAMMP1, EMC4, LPCAT4, NUTM1, PGBD4, EMC7, MIR4696, IVD, RPUSD2, KNSTRN, LIPT2, MRPL42P5, BAHD1, CHST14, TNS4, ZNF385C, CNP, NKIRAS2, DNAJC7, CCR7, GHDC, KRTAP9-8,
NR1D1, LINC00974, ARHGAP23, THBS1, BUB1B, SRP14, SRP14-DT, TMCO5B, TPBGL, MIR326, RPS3, SNORD15A, KLHL35, SNORD15B, ACLY, GJD2, ACTC1, DDX52, HNF1B, YWHAEP7, LHX1, OR2AT4, NOP10, CHRM5, KCNE3,
POLD3, SLCO2B1, TMCO5A, LINC02915, KNL1, DHX58, HSPB9, KAT2A, ZFYVE19, DNAJC17, RAD51, C15orf62, GCHFR, RMDN3, RAD51-AS1, KRT24, THRA, CDC6, RARA, MED24, TOP2A, COA4, DNAJB13, MRPL48, UCP2,
UCP3, STAT5B, KCNH4, HCRT, RAPGEFL1, RAB5C, GPR176, RNF169, SERPINH1, ARRB1, GDPD5, MOGAT2, LOC145845, KRTAP4-11, FAM168A, HERC2P10, MIR3942, MAPT, SYNRG, MIR2909, SLC12A6, P4HA3, PGM2L1, CHRDL2, SPCS2,
HERC2P9, CCDC32, PLEKHB1, EZH1, TUBG1, MLX, COASY, PSMC3IP, PLEKHH3, CNTNAP1, CCR10, TUBG2, CAVIN1, NAGLU, HSD17B1, NOS2, WIPF2, MSL1, CASC3, MIR4510, FSIP1, BMF, LOC283214, GABRA5, PDCD6IPP2,
DGAT2, GOLGA6L7, MAP6, CSNK1A1P1, ZNF770, ANP32AP1, SNORD116-8, KCTD21, SNORD116-27, SNORD116-20, SNORD116-25, SNORD116-4, SNORD116-1, SNORD116-23, SNORD116-14, SNORD116-26, SNORD116-22, SNORD116-15, SNORD116-13, SNORD116-11, SNORD116-28, SNORD116-18, SNORD116-10, SNORD116-12, SNORD116-6,
SNORD116-16, SNORD116-19, SNORD116-24, SNORD116-17, SNORD116-21, PWAR1, SNORD108, PWAR5, SNORD107, PWARSN, SNORD64, SNORD115-1, SNORD115-2, SNHG14, SPRED1, SNURF, NPAP1, SNORD115-3, KCTD14, TJP1, THAP12, AATF, NEU3, TSLIG3B, RASGRP1,
KATNBL1, PPME1, LINC02694, HAR1B, HAR1A, KRTAP9-3, PAAF1, RETREG3, STAT3, MIR5010, SNORD115-47, SNORD115-45, SNORD115-42, SNORD115-44, CLNS1A, SNORD115-22, SNORD115-28, SNORD115-37, SNORD115-33, SNORD115-30, SNORD115-25, SNORD115-24, SNORD115-41, SNORD115-26, SNORD115-23,
SNORD115-35, SNORD115-38, SNORD115-34, SNORD115-39, SNORD115-40, PWAR4, SNORD115-48, SNORD115-31, SNORD115-32, LYRM9, KRT33B, OTUD7A, C2CD3, OMP, WNT11, XRRA1, MEIS2, CHAC1, DLL4, VPS18, AAMDC, INTS4, LINC00929, SNORD116-2, SNORD116-5,
SNORD116-7, SNORD116-9, SNORD116-3, SNORD116-29, THRSP, SNORD115-20, GDPD4, MRM1, DHRS11, ATP6V0A1, NDUFC2-KCTD14, NDUFC2, ALG8, PPY2P, AQP11, PYY2, SNORD115-27, RSF1, STAT5A, DPH6, B3GNT6, PWRN1, OR4N3P, AQR, KRTAP1-1,
RAB6A, CORO6, GIT1, TP53I13, ABHD15, ALPG, LOC642929, LGALS9, MIR4522, WSB1, SNORD115-14, SNORD115-19, SNORD115-17, SNORD115-13, SNORD115-18, SNORD115-16, SNORD115-15, SNORD115-21, GGNBP2, PIGW, VTN, MIR4723, VMA12, SEBOX, SARM1,
TMEM97, IFT20, TNFAIP1, KRT18P55, AQP7P3, NLK, TSKU, MYO7A, ZNHIT3, CAPN5, EIF2AK4, EMSY, REREP3, CDIN1, MIR4715, ANKRD13B, GUCY2EP, MIR1243, ARSJ, AVEN, POLDIP2, CCL16, CCL23, CCL15, CCL18,
UBE3A, CCL3, UVRAG, LRRC32, GAB2, USP35, MIR302A, MIR367, MIR302C, MIR302D, MIR302B, LARP7, TBC1D3P5, PAK1, NARS2
